Organism: Homo sapiens
Source: Probes & Drugs

Targets (5):
- ACHE (acetylcholinesterase (Yt blood group)): biochemical pActivity 4.12
- CACNA1B (calcium voltage-gated channel subunit alpha1 B): inhibitor
- OPRD1 (opioid receptor delta 1): agonist; biochemical pActivity 6.14; cellular pActivity 5.4
- OPRK1 (opioid receptor kappa 1): agonist; biochemical pActivity 5.7; cellular pActivity 4.8
- OPRM1 (opioid receptor mu 1): agonist; biochemical pActivity 6.76; cellular pActivity 7.77; drug target

Compound: OXYCODONE
